cancer
Xenopus tropicalis, Alliance of Genome Resources disease annotations

A disease of cellular proliferation that is malignant and primary, characterized by uncontrolled cellular proliferation, local cell invasion and metastasis.

Identifier: DOID:162
Synonyms: cancers; malignant neoplasm; malignant tumor; primary cancer
Parent terms: is a disease of cellular proliferation
Child terms with annotated genes: organ system cancer (2262); cell type cancer (1598)
Further genes annotated only to more specific terms: 2137
Evidence codes: IEA electronic annotation

Associated genes (396):
- acap1: implicated via orthology, IEA based on cnt-1 (Cel)
- acap2 (ArfGAP with coiled-coil, ankyrin repeat and PH domains 2): implicated via orthology, IEA based on cnt-1 (Cel)
- acap3: implicated via orthology, IEA based on cnt-1 (Cel)
- adam17: implicated via orthology, IEA based on Tace (Dme)
- afdn: implicated via orthology, IEA based on cno (Dme)
- akt1: implicated via orthology, IEA based on akt-1 (Cel)
- akt2 (v-akt murine thymoma viral oncogene homolog 2): implicated via orthology, IEA based on akt-1 (Cel)
- aldh7a1 (aldehyde dehydrogenase 7 family member A1): implicated via orthology, IEA based on Aldh7A1 (Dme)
- alk: implicated via orthology, IEA based on ALK (Hsa), Alk (Dme)
- alkal1: implicated via orthology, IEA based on ALKAL1 (Hsa)
- alkal2: implicated via orthology, IEA based on ALKAL2 (Hsa)
- araf: implicated via orthology, IEA based on Raf (Dme)
- arhgef1: implicated via orthology, IEA based on RhoGEF2 (Dme)
- arhgef11: implicated via orthology, IEA based on RhoGEF2 (Dme)
- arhgef12: implicated via orthology, IEA based on RhoGEF2 (Dme)
- arid1a: implicated via orthology, IEA based on let-526 (Cel)
- arid1b: implicated via orthology, IEA based on let-526 (Cel)
- arpc4: implicated via orthology, IEA based on ARC19 (Sce)
- atg4a: implicated via orthology, IEA based on ATG4 (Sce)
- atg4b: implicated via orthology, IEA based on ATG4 (Sce)
- atg4c: implicated via orthology, IEA based on ATG4 (Sce)
- atg4d: implicated via orthology, IEA based on ATG4 (Sce)
- atm: implicated via orthology, IEA based on TEL1 (Sce)
- atoh7: implicated via orthology, IEA based on ato (Dme)
- atp6v1c1 (ATPase, H+ transporting, lysosomal 42kDa, V1 subunit C1): implicated via orthology, IEA based on Vha44 (Dme)
- atp6v1c2: implicated via orthology, IEA based on Vha44 (Dme)
- atr: implicated via orthology, IEA based on mei-41 (Dme)
- axin1: implicated via orthology, IEA based on Axn (Dme)
- axin2: implicated via orthology, IEA based on Axn (Dme)
- birc2: implicated via orthology, IEA based on Diap1 (Dme)
- braf: implicated via orthology, IEA based on Raf (Dme)
- brca2: implicated via orthology, IEA based on Brca2 (Rno)
- bub3 (BUB3 mitotic checkpoint protein): implicated via orthology, IEA based on Bub3 (Dme)
- cab39: implicated via orthology, IEA based on HYM1 (Sce)
- cab39l: implicated via orthology, IEA based on HYM1 (Sce)
- calm1 (calmodulin 1 (phosphorylase kinase, delta)): implicated via orthology, IEA based on CMD1 (Sce)
- calm2: implicated via orthology, IEA based on CMD1 (Sce)
- cand1: implicated via orthology, IEA based on cand-1 (Cel)
- cand2: implicated via orthology, IEA based on cand-1 (Cel)
- cbx4: implicated via orthology, IEA based on Pc (Dme)
- cbx6: implicated via orthology, IEA based on Pc (Dme)
- cbx7: implicated via orthology, IEA based on Pc (Dme)
- cbx8: implicated via orthology, IEA based on Pc (Dme)
- ccne1 (cyclin E1): implicated via orthology, IEA based on CycE (Dme)
- ccne2: implicated via orthology, IEA based on CycE (Dme)
- cdc42: implicated via orthology, IEA based on Cdc42 (Dme)
- cdh3: implicated via orthology, IEA based on CDH3 (Hsa)
- cdipt: implicated via orthology, IEA based on PIS1 (Sce)
- cdk1: implicated via orthology, IEA based on CDC28 (Sce)
- cdk2: implicated via orthology, IEA based on CDC28 (Sce)
- cdk4: implicated via orthology, IEA based on cdk-4 (Cel)
- cdk6: implicated via orthology, IEA based on cdk-4 (Cel)
- cds1: implicated via orthology, IEA based on CDS1 (Sce)
- cds2 (CDP-diacylglycerol synthase 2): implicated via orthology, IEA based on CDS1 (Sce)
- cenpa: implicated via orthology, IEA based on CSE4 (Sce)
- cenpe: implicated via orthology, IEA based on cmet (Dme)
- chek1: implicated via orthology, IEA based on grp (Dme)
- chic1: implicated via orthology, IEA based on tag-266 (Cel)
- chic2 (cysteine rich hydrophobic domain 2): implicated via orthology, IEA based on tag-266 (Cel)
- cmpk1: implicated via orthology, IEA based on URA6 (Sce)
- cnot1: implicated via orthology, IEA based on Not1 (Dme)
- cnot2: implicated via orthology, IEA based on Rga (Dme)
- cnot3: implicated via orthology, IEA based on Not3 (Dme)
- cnot6l: implicated via orthology, IEA based on twin (Dme)
- cnot7: implicated via orthology, IEA based on Pop2 (Dme)
- cnot8: implicated via orthology, IEA based on Pop2 (Dme)
- coasy: implicated via orthology, IEA based on CAB4 (Sce)
- csf1r: implicated via orthology, IEA based on Pvr (Dme)
- csk: implicated via orthology, IEA based on Csk (Dme)
- csnk1d: implicated via orthology, IEA based on HRR25 (Sce)
- csnk1e: implicated via orthology, IEA based on HRR25 (Sce)
- ctnnb1: implicated via orthology, IEA based on arm (Dme)
- cux1: implicated via orthology, IEA based on ct (Dme)
- cux2: implicated via orthology, IEA based on ct (Dme)
- d2hgdh: implicated via orthology, IEA based on dhgd-1 (Cel)
- ddx17: implicated via orthology, IEA based on DBP2 (Sce)
- ddx5: implicated via orthology, IEA based on DBP2 (Sce)
- depdc5: implicated via orthology, IEA based on IML1 (Sce)
- dhdds: implicated via orthology, IEA based on RER2 (Sce)
- dhfr: implicated via orthology, IEA based on DFR1 (Sce)
- dlg1: implicated via orthology, IEA based on dlg1 (Dme)
- dlg2: implicated via orthology, IEA based on dlg1 (Dme)
- dlg3: implicated via orthology, IEA based on dlg1 (Dme)
- dlg4: implicated via orthology, IEA based on dlg1 (Dme)
- dll1: implicated via orthology, IEA based on Delta (Dme)
- dll3: implicated via orthology, IEA based on Delta (Dme)
- dll4: implicated via orthology, IEA based on Delta (Dme)
- dst: implicated via orthology, IEA based on shot (Dme)
- eaf1: implicated via orthology, IEA based on eaf-1 (Cel)
- eaf2: implicated via orthology, IEA based on eaf-1 (Cel)
- egfr (epidermal growth factor receptor): implicated via orthology, IEA based on Egfr (Dme)
- ell: implicated via orthology, IEA based on ell-1 (Cel)
- ell2: implicated via orthology, IEA based on ell-1 (Cel)
- ell3: implicated via orthology, IEA based on ell-1 (Cel)
- endou: implicated via orthology, IEA based on endu-2 (Cel)
- endoul2: implicated via orthology, IEA based on endu-2 (Cel)
- epas1: implicated via orthology, IEA based on hif-1 (Cel)
- erbb2: implicated via orthology, IEA based on Egfr (Dme)
- erbb3: implicated via orthology, IEA based on Egfr (Dme)
- erbb4: implicated via orthology, IEA based on Egfr (Dme)
- ercc4: implicated via orthology, IEA based on RAD1 (Sce)
- esrra: implicated via orthology, IEA based on ERR (Dme)
- esrrb: implicated via orthology, IEA based on ERR (Dme)
- esrrg (estrogen related receptor gamma): implicated via orthology, IEA based on ERR (Dme)
- esrrgr: implicated via orthology, IEA based on ERR (Dme)
- fech: implicated via orthology, IEA based on HEM15 (Sce)
- fen1: implicated via orthology, IEA based on RAD27 (Sce)
- flad1: implicated via orthology, IEA based on FAD1 (Sce)
- flt3 (fms related tyrosine kinase 3): implicated via orthology, IEA based on Pvr (Dme)
- flt4: implicated via orthology, IEA based on Pvr (Dme)
- frmd6: implicated via orthology, IEA based on ex (Dme)
- fxn: implicated via orthology, IEA based on YFH1 (Sce)
- gdi1: implicated via orthology, IEA based on GDI1 (Sce)
- gdi2: implicated via orthology, IEA based on GDI1 (Sce)
- get3 (guided entry of tail-anchored proteins factor 3, ATPase): implicated via orthology, IEA based on asna-1 (Cel)
- gli1 (GLI family zinc finger 1): implicated via orthology, IEA based on ci (Dme)
- gli2: implicated via orthology, IEA based on Gli2 (Mmu), ci (Dme)
- gli3: implicated via orthology, IEA based on ci (Dme)
- gnpnat1: implicated via orthology, IEA based on GNA1 (Sce)
- gpm6a (glycoprotein M6A): implicated via orthology, IEA based on M6 (Dme)
- gpm6b: implicated via orthology, IEA based on M6 (Dme)
- gpsm1: implicated via orthology, IEA based on pins (Dme)
- gpsm2: implicated via orthology, IEA based on pins (Dme)
- grtp1 (growth hormone regulated TBC protein 1): implicated via orthology, IEA based on MSB3 (Sce)
- gstt1: implicated via orthology, IEA based on GSTT1 (Hsa)
- guk1: implicated via orthology, IEA based on GUK1 (Sce)
- hacd1: implicated via orthology, IEA based on PHS1 (Sce)
- hacd2 (3-hydroxyacyl-CoA dehydratase 2): implicated via orthology, IEA based on PHS1 (Sce)
- hif1a: implicated via orthology, IEA based on hif-1 (Cel)
- hipk1 (homeodomain interacting protein kinase 1): implicated via orthology, IEA based on Hipk (Dme)
- hipk2: implicated via orthology, IEA based on Hipk (Dme)
- hipk3: implicated via orthology, IEA based on Hipk (Dme)
- hmbs: implicated via orthology, IEA based on HEM3 (Sce)
- hras: implicated via orthology, IEA based on HRAS (Hsa), Ras85D (Dme), let-60 (Cel)
- hsd17b12: implicated via orthology, IEA based on IFA38 (Sce)
- hsd17b3 (hydroxysteroid (17-beta) dehydrogenase 3): implicated via orthology, IEA based on IFA38 (Sce)
- hsdl1: implicated via orthology, IEA based on IFA38 (Sce)
- hsp90aa1: implicated via orthology, IEA based on HSC82 (Sce)
- hsp90aa1.2: implicated via orthology, IEA based on HSC82 (Sce)
- hsp90ab1: implicated via orthology, IEA based on HSC82 (Sce)
- idh1: implicated via orthology, IEA based on Idh (Dme)
- idi1: implicated via orthology, IEA based on IDI1 (Sce)
- igf1r: implicated via orthology, IEA based on InR (Dme)
- ing3: implicated via orthology, IEA based on ing-3 (Cel)
- ing4: implicated via orthology, IEA based on ing-3 (Cel)
- insr: implicated via orthology, IEA based on InR (Dme)
- insrr: implicated via orthology, IEA based on InR (Dme)
- ipo5: implicated via orthology, IEA based on PSE1 (Sce)
- itga3: implicated via orthology, IEA based on ina-1 (Cel)
- itga6: implicated via orthology, IEA based on ina-1 (Cel)
- itga7 (integrin subunit alpha 7): implicated via orthology, IEA based on ina-1 (Cel)
- itgb1: implicated via orthology, IEA based on pat-3 (Cel)
- itgb2: implicated via orthology, IEA based on pat-3 (Cel)
- itgb3: implicated via orthology, IEA based on pat-3 (Cel)
- itgb5: implicated via orthology, IEA based on pat-3 (Cel)
- itgb6: implicated via orthology, IEA based on pat-3 (Cel)
- itgb7: implicated via orthology, IEA based on pat-3 (Cel)
- itgb8: implicated via orthology, IEA based on pat-3 (Cel)
- jak1: implicated via orthology, IEA based on hop (Dme)
- jak2: implicated via orthology, IEA based on hop (Dme)
- jak3: implicated via orthology, IEA based on hop (Dme)
- jup: implicated via orthology, IEA based on arm (Dme)
- kank1: implicated via orthology, IEA based on vab-19 (Cel)
- kank2: implicated via orthology, IEA based on vab-19 (Cel)
- kank3: implicated via orthology, IEA based on vab-19 (Cel)
- kank4: implicated via orthology, IEA based on vab-19 (Cel)
- kat5: implicated via orthology, IEA based on ESA1 (Sce)
- kdr: implicated via orthology, IEA based on Pvr (Dme)
- kdrl: implicated via orthology, IEA based on Pvr (Dme)
- kit: implicated via orthology, IEA based on Pvr (Dme)
- kntc1: implicated via orthology, IEA based on rod (Dme)
- kras: implicated via orthology, IEA based on KRAS (Hsa), Ras85D (Dme), let-60 (Cel)
- krasl: implicated via orthology, IEA based on Ras85D (Dme), let-60 (Cel)
- lats1: implicated via orthology, IEA based on wts (Dme)
- lats2: implicated via orthology, IEA based on wts (Dme)
- lig1: implicated via orthology, IEA based on CDC9 (Sce)
- llgl1: implicated via orthology, IEA based on l(2)gl (Dme)
- llgl2: implicated via orthology, IEA based on l(2)gl (Dme)
- LOC100485014 (merlin): implicated via orthology, IEA based on Mer (Dme)
- LOC100485160 (protocadherin-20): implicated via orthology, IEA based on shg (Dme)
- LOC100491469 (tyrosine-protein kinase Srms): implicated via orthology, IEA based on Src64B (Dme)
- LOC100495047: implicated via orthology, IEA based on shot (Dme)
- LOC100498468: implicated via orthology, IEA based on Rabex-5 (Dme)
- LOC101730580: implicated via orthology, IEA based on GDI1 (Sce)
- LOC116408406: implicated via orthology, IEA based on RhoBTB (Dme)
- lrrk2: implicated via orthology, IEA based on LRRK2 (Hsa)
- lsm4: implicated via orthology, IEA based on LSM4 (Sce)
- ltk: implicated via orthology, IEA based on Alk (Dme)
- macf1: implicated via orthology, IEA based on shot (Dme)
- mad2l1: implicated via orthology, IEA based on mad2 (Dme)
- map2k1: implicated via orthology, IEA based on Dsor1 (Dme)
- map2k7: implicated via orthology, IEA based on hep (Dme)
- mapk1: implicated via orthology, IEA based on mpk-1 (Cel), rl (Dme)
- mapk10: implicated via orthology, IEA based on bsk (Dme)
- mapk8: implicated via orthology, IEA based on bsk (Dme)
- matk: implicated via orthology, IEA based on Csk (Dme)
- mef2a: implicated via orthology, IEA based on Mef2 (Dme)
- mef2c: implicated via orthology, IEA based on Mef2 (Dme)
- mef2d: implicated via orthology, IEA based on Mef2 (Dme)
- meis1: implicated via orthology, IEA based on CUP9 (Sce)
- meis2: implicated via orthology, IEA based on CUP9 (Sce)
- meis3: implicated via orthology, IEA based on CUP9 (Sce)
- mettl13: implicated via orthology, IEA based on metl-13 (Cel)
- msh2 (mutS homolog 2): implicated via orthology, IEA based on MSH2 (Sce)
- msh3: implicated via orthology, IEA based on MSH3 (Sce)
- msh6 (mutS homolog 6): implicated via orthology, IEA based on MSH6 (Sce)
- mtor: implicated via orthology, IEA based on TOR1 (Sce)
- myc: implicated via orthology, IEA based on Myc (Dme)
- myl12b: implicated via orthology, IEA based on sqh (Dme)
- myl9: implicated via orthology, IEA based on sqh (Dme)
- ndc80: implicated via orthology, IEA based on NDC80 (Sce)
- nek2: implicated via orthology, IEA based on Nek2 (Dme)
- nf2: implicated via orthology, IEA based on Mer (Dme)
- nfya: implicated via orthology, IEA based on nfya-1 (Cel)
- nipbl: implicated via orthology, IEA based on SCC2 (Sce)
- nkx2-2: implicated via orthology, IEA based on ceh-22 (Cel)
- nkx2-3: implicated via orthology, IEA based on ceh-22 (Cel)
- nkx2-5: implicated via orthology, IEA based on ceh-22 (Cel)
- nkx2-6: implicated via orthology, IEA based on ceh-22 (Cel)
- nkx2-8: implicated via orthology, IEA based on ceh-22 (Cel)
- nop2: implicated via orthology, IEA based on NOP2 (Sce)
- notch1: implicated via orthology, IEA based on N (Dme), glp-1 (Cel)
- notch2: implicated via orthology, IEA based on N (Dme), glp-1 (Cel)
- notch3: implicated via orthology, IEA based on N (Dme), glp-1 (Cel)
- npas3: implicated via orthology, IEA based on hif-1 (Cel)
- nprl2 (NPR2 like, GATOR1 complex subunit): implicated via orthology, IEA based on NPR2 (Sce)
- nprl3: implicated via orthology, IEA based on NPR3 (Sce)
- nras: implicated via orthology, IEA based on Ras85D (Dme), let-60 (Cel)
- nsdhl: implicated via orthology, IEA based on ERG26 (Sce)
- numa1: implicated via orthology, IEA based on mud (Dme)
- pals1: implicated via orthology, IEA based on sdt (Dme)
- pard3 (par-3 family cell polarity regulator): implicated via orthology, IEA based on baz (Dme)
- pard3b: implicated via orthology, IEA based on baz (Dme)
- parva: implicated via orthology, IEA based on parvin (Dme)
- parvb: implicated via orthology, IEA based on parvin (Dme)
- paxip1: implicated via orthology, IEA based on Ptip (Dme)
- pcdh1: implicated via orthology, IEA based on shg (Dme)
- pcdh11x: implicated via orthology, IEA based on shg (Dme)
- pcdh20: implicated via orthology, IEA based on shg (Dme)
- pcdh7: implicated via orthology, IEA based on shg (Dme)
- pdgfra: implicated via orthology, IEA based on Pvr (Dme)
- pdgfrb: implicated via orthology, IEA based on Pvr (Dme)
- pgk1: implicated via orthology, IEA based on PGK1 (Sce)
- pgm3: implicated via orthology, IEA based on PCM1 (Sce)
- phc1: implicated via orthology, IEA based on ph-d (Dme), ph-p (Dme)
- phc2: implicated via orthology, IEA based on ph-p (Dme)
- phc3: implicated via orthology, IEA based on ph-d (Dme), ph-p (Dme)
- pif1: implicated via orthology, IEA based on PIF1 (Sce)
- pigz (phosphatidylinositol glycan anchor biosynthesis class Z): implicated via orthology, IEA based on SMP3 (Sce)
- pik3cb: implicated via orthology, IEA based on Pi3K92E (Dme)
- pinx1: implicated via orthology, IEA based on PXR1 (Sce)
- pip4k2a: implicated via orthology, IEA based on MSS4 (Sce)
- pip4k2b: implicated via orthology, IEA based on MSS4 (Sce)
- pip4k2c: implicated via orthology, IEA based on MSS4 (Sce)
- pip5k1b: implicated via orthology, IEA based on MSS4 (Sce)
- pip5k1c: implicated via orthology, IEA based on MSS4 (Sce)
- pknox1: implicated via orthology, IEA based on CUP9 (Sce)
- pknox2: implicated via orthology, IEA based on CUP9 (Sce)
- plp1: implicated via orthology, IEA based on M6 (Dme)
- pold2: implicated via orthology, IEA based on POL31 (Sce)
- pole: implicated via orthology, IEA based on POL2 (Sce)
- polr2g: implicated via orthology, IEA based on RPB7 (Sce)
- ppcs: implicated via orthology, IEA based on CAB2 (Sce)
- ppp1ca: implicated via orthology, IEA based on GLC7 (Sce)
- ppp1cb: implicated via orthology, IEA based on GLC7 (Sce)
- ppp1cc: implicated via orthology, IEA based on GLC7 (Sce)
- ppp2r5a: implicated via orthology, IEA based on pptr-1 (Cel)
- ppp2r5b: implicated via orthology, IEA based on pptr-1 (Cel)
- ppp2r5e: implicated via orthology, IEA based on pptr-1 (Cel)
- ppp6c (protein phosphatase 6, catalytic subunit): implicated via orthology, IEA based on PpV (Dme)
- ppp6r1: implicated via orthology, IEA based on fmt (Dme)
- ppp6r2: implicated via orthology, IEA based on fmt (Dme)
- ppp6r3: implicated via orthology, IEA based on fmt (Dme)
- prkci: implicated via orthology, IEA based on aPKC (Dme)
- prkcz: implicated via orthology, IEA based on aPKC (Dme)
- prox1: implicated via orthology, IEA based on pros (Dme)
- psma1: implicated via orthology, IEA based on PRE5 (Sce)
- psmb3: implicated via orthology, IEA based on PUP3 (Sce)
- psmc2: implicated via orthology, IEA based on RPT1 (Sce)
- psmc5: implicated via orthology, IEA based on RPT6 (Sce)
- psmd12 (proteasome 26S subunit, non-ATPase 12): implicated via orthology, IEA based on RPN5 (Sce)
- pten: implicated via orthology, IEA based on Pten (Dme), daf-18 (Cel)
- ptk6: implicated via orthology, IEA based on Src64B (Dme)
- ptpn1: implicated via orthology, IEA based on Ptp61F (Dme)
- ptpn2: implicated via orthology, IEA based on Ptp61F (Dme)
- qki: implicated via orthology, IEA based on gld-1 (Cel)
- rab5a: implicated via orthology, IEA based on Rab5 (Dme)
- rab5b: implicated via orthology, IEA based on Rab5 (Dme)
- rab5c: implicated via orthology, IEA based on Rab5 (Dme)
- rab5d: implicated via orthology, IEA based on Rab5 (Dme)
- rabgef1: implicated via orthology, IEA based on Rabex-5 (Dme)
- rad54l: implicated via orthology, IEA based on okr (Dme)
- raf1: implicated via orthology, IEA based on RAF1 (Hsa), Raf (Dme)
- rb1: implicated via orthology, IEA based on rb1 (Dre)
- rbbp6: implicated via orthology, IEA based on MPE1 (Sce)
- rbl1: implicated via orthology, IEA based on Rbf (Dme)
- rbl2: implicated via orthology, IEA based on Rbf (Dme)
- rbx1: implicated via orthology, IEA based on HRT1 (Sce)
- ret: implicated via orthology, IEA based on Ret (Dme)
- rfk (riboflavin kinase): implicated via orthology, IEA based on FMN1 (Sce)
- rft1: implicated via orthology, IEA based on RFT1 (Sce)
- rhobtb1: implicated via orthology, IEA based on RhoBTB (Dme)
- rhobtb2: implicated via orthology, IEA based on RhoBTB (Dme)
- ring1: implicated via orthology, IEA based on Sce (Dme)
- rnf2: implicated via orthology, IEA based on Sce (Dme)
- rock1: implicated via orthology, IEA based on Rok (Dme)
- rock2: implicated via orthology, IEA based on Rok (Dme)
- rpl27a: implicated via orthology, IEA based on RpL27A (Dme)
- rpl30: implicated via orthology, IEA based on RPL30 (Sce)
- sav1: implicated via orthology, IEA based on sav (Dme)
- scrib: implicated via orthology, IEA based on SCRIB (Hsa), scrib (Dme)
- sec61g: implicated via orthology, IEA based on SSS1 (Sce)
- septin7: implicated via orthology, IEA based on pnut (Dme)
- setd2: implicated via orthology, IEA based on Set2 (Dme)
- shmt1: implicated via orthology, IEA based on Shmt (Dme)
- shmt2: implicated via orthology, IEA based on Shmt (Dme)
- sin3a: implicated via orthology, IEA based on Sin3A (Dme)
- sin3b: implicated via orthology, IEA based on Sin3A (Dme)
- slc67a1: implicated via orthology, IEA based on C53B4.3 (Cel)
- smarca2: implicated via orthology, IEA based on swsn-4 (Cel)
- smarca4: implicated via orthology, IEA based on SNF2 (Sce), swsn-4 (Cel)
- smarcc1: implicated via orthology, IEA based on swsn-1 (Cel)
- smarcc2: implicated via orthology, IEA based on swsn-1 (Cel)
- snf8: implicated via orthology, IEA based on lsn (Dme)
- snu13: implicated via orthology, IEA based on SNU13 (Sce)
- sod2: implicated via orthology, IEA based on SOD2 (Sce)
- spop: implicated via orthology, IEA based on rdx (Dme)
- spopl: implicated via orthology, IEA based on rdx (Dme)
- sqle: implicated via orthology, IEA based on ERG1 (Sce)
- ssrp1: implicated via orthology, IEA based on POB3 (Sce)
- stat1: implicated via orthology, IEA based on Stat92E (Dme)
- stat2: implicated via orthology, IEA based on Stat92E (Dme)
- stat3: implicated via orthology, IEA based on Stat92E (Dme)
- stat3.2: implicated via orthology, IEA based on Stat92E (Dme)
- stat4: implicated via orthology, IEA based on Stat92E (Dme)
- stat5b: implicated via orthology, IEA based on Stat92E (Dme)
- stat6: implicated via orthology, IEA based on Stat92E (Dme)
- stk11: implicated via orthology, IEA based on Lkb1 (Dme)
- stk3: implicated via orthology, IEA based on hpo (Dme)
- stk4: implicated via orthology, IEA based on hpo (Dme)
- stx12: implicated via orthology, IEA based on Syx7 (Dme)
- stx7: implicated via orthology, IEA based on Syx7 (Dme)
- sumo1: implicated via orthology, IEA based on SMT3 (Sce)
- sumo2: implicated via orthology, IEA based on SMT3 (Sce)
- sumo3: implicated via orthology, IEA based on SMT3 (Sce)
- taok1: implicated via orthology, IEA based on Tao (Dme)
- taok2: implicated via orthology, IEA based on Tao (Dme)
- taok3: implicated via orthology, IEA based on Tao (Dme)
- tbx2: implicated via orthology, IEA based on TBX2 (Hsa), bi (Dme)
- tbx3: implicated via orthology, IEA based on bi (Dme)
- tert: implicated via orthology, IEA based on trt-1 (Cel)
- thg1l (tRNA-histidine guanylyltransferase 1-like): implicated via orthology, IEA based on THG1 (Sce)
- tia1: implicated via orthology, IEA based on Rox8 (Dme)
- tial1: implicated via orthology, IEA based on Rox8 (Dme)
- timm50: implicated via orthology, IEA based on ttm2 (Dme)
- tmem161a: implicated via orthology, IEA based on emei (Dme)
- tmem161b: implicated via orthology, IEA based on emei (Dme)
- tomm20 (translocase of outer mitochondrial membrane 20 homolog): implicated via orthology, IEA based on tomboy20 (Dme)
- top1: implicated via orthology, IEA based on TOP1 (Sce)
- top1.2 (DNA topoisomerase I, gene 2): implicated via orthology, IEA based on TOP1 (Sce)
- top1mt: implicated via orthology, IEA based on TOP1 (Sce)
- top2a: implicated via orthology, IEA based on TOP2 (Sce)
- top2b: implicated via orthology, IEA based on TOP2 (Sce)
- tp53: implicated via orthology, IEA based on TP53 (Hsa), p53 (Dme), tp53 (Dre)
- tp63: implicated via orthology, IEA based on p53 (Dme)
- tp73: implicated via orthology, IEA based on p53 (Dme)
- tpi1: implicated via orthology, IEA based on TPI1 (Sce)
- tpk1: implicated via orthology, IEA based on THI80 (Sce)
- tpm4: implicated via orthology, IEA based on TPM4 (Hsa)
- trappc1 (trafficking protein particle complex subunit 1): implicated via orthology, IEA based on BET5 (Sce)
- trip12: implicated via orthology, IEA based on UFD4 (Sce)
- tsg101: implicated via orthology, IEA based on TSG101 (Dme)
- tspan14 (tetraspanin 14): implicated via orthology, IEA based on tsp-12 (Cel)
- tspan17 (tetraspanin 17): implicated via orthology, IEA based on tsp-12 (Cel)
- tspan4: implicated via orthology, IEA based on tsp-21 (Cel)
- tspan5: implicated via orthology, IEA based on tsp-12 (Cel)
- tti1: implicated via orthology, IEA based on TTI1 (Sce)
- ttk: implicated via orthology, IEA based on Mps1 (Dme)
- txnl4a: implicated via orthology, IEA based on DIB1 (Sce)
- tyk2: implicated via orthology, IEA based on hop (Dme)
- tyms: implicated via orthology, IEA based on Ts (Dme)
- ube2i: implicated via orthology, IEA based on UBC9 (Sce)
- ube3a: implicated via orthology, IEA based on UBE3A (Hsa)
- ugp2: implicated via orthology, IEA based on UGP1 (Sce)
- vbp1: implicated via orthology, IEA based on PAC10 (Sce)
- vps16: implicated via orthology, IEA based on Vps16A (Dme)
- vps18: implicated via orthology, IEA based on dor (Dme)
- vps25: implicated via orthology, IEA based on Vps25 (Dme)
- vps33a: implicated via orthology, IEA based on car (Dme)
- vps36: implicated via orthology, IEA based on Vps36 (Dme)
- wdr18: implicated via orthology, IEA based on pro-1 (Cel)
- wwox: implicated via orthology, IEA based on Wwox (Dme)
- wwtr1: implicated via orthology, IEA based on yki (Dme)
- XB5863530: implicated via orthology, IEA based on IFA38 (Sce)
- yap1: implicated via orthology, IEA based on yki (Dme)
- yars1: implicated via orthology, IEA based on TYS1 (Sce)
